STAT1_K562_hg19_2
Homo sapiens, Harmonizome dataset ENCODE Transcription Factor Binding Site Profiles

Set type: transcription factor binding site profile
Association: gene-transcription factor binding site profile associations by binding of transcription factor near transcription start site of gene in cell line
Measurement: transcription factor DNA-binding by ChIP-seq

Genes (165):
SSBP4, ICE1, MITD1, CREBRF, CD33, KIF2A, ALPK1, PEX14, ACTR3C, ANKRD65, PLSCR1, MIR3189, NDST2, HIBCH, MIR663B, LINC01555, STAT1, HELB, ABCB8, C1S, AIM2, C19orf12, ANXA2R, CCNL1, HPN,
BAZ2A, UBE2L6, NUP153, SNX17, RHOBTB3, MAFF, STAT3, C1RL, IGFLR1, LOC643201, CSF1, EZH2, PLAAT4, TULP2, TMEM140, ZNF223, WRAP73, MRPL30, ZNF473, TAF1B, MIR18A, ZNF337, SLC6A19, TARS1, MIR17HG,
MED16, MUC1, DTX3L, SLC25A44, IRF1, IKZF4, LOC286367, MAPKAPK3, INO80, MIR663A, CASP7, PML, PRTFDC1, CEP162, RAD1, LAMP1, SMG1, IL6ST, CLIC2, ZNF410, MIR1205, EDEM2, GSTK1, NEAT1, MIR19A,
ICAM1, BST2, HLA-E, IL18RAP, ZNF181, HINFP, PROS1, LOC153684, STAT2, IRF2, GEN1, RTBDN, DDX23, IFNAR2, TRIM17, HM13, IFI27, TMEM87B, PSMD3, HNRNPR, SMC6, BRIX1, MIR4529, PBK, GCLM,
PIGC, SSR1, MIR20A, GSDMD, MIR17, SH2D4B, WARS1, MIR4515, ANKRD30BL, IRF7, NUF2, SEMA4B, DEK, SOD2, THPO, SMPD1, HAPLN3, MAN1A1, VRK3, MIR92B, SOCS3, TEX19, PHYKPL, EIF2B4, LSR,
ARPC3, RBIS, HES5, CISH, TMSB10, PANK3, LRRC61, DPAGT1, ZC3HAV1, RAB27A, OCIAD2, MSRB1, PDIA6, NAPA, APOL6, DDX25, WDR25, BTBD1, BATF2, RNU11, KRCC1, NOL10, PRRT2, ZNF24, C1RL-AS1,
RGS5, IPO8, DENND4A, PARP9, IRF9, CABLES2, PUS3, SCN9A, CRKL, NR1H2, UBR1, ZNF197, NCOA7, NUCB1, NMI
